Organism: Homo sapiens
Source: Harmonizome dataset TargetScan Predicted Conserved microRNA Targets
Set type: microRNA
Association: target gene-microRNA associations predicted using conserved miRNA seed sequences
Measurement: association by computational motif search

Genes (414):
ZNF281, RAP2A, CPT1A, A1CF, TENT5C, SLC25A25, PALM2AKAP2, SPIN4, SPAST, UBE2V2, ABCA1, ADCYAP1, EN2, SETD7, BACH1, ABHD2, CROT, ZMIZ1, YWHAH, ANKRD44, NAA30, ATP8B1, CPSF2, LY75-CD302, SLU7,
UNC79, HMGA2, PCDH18, SIRT6, GLCCI1, CD96, CDK6, CD302, DEPTOR, KCNMA1, SLC26A7, CSMD1, SELENOT, HADHB, KRT85, NIPAL4, PIM1, GSE1, CABP5, LDHA, ARID5B, SLC12A5, PDGFD, HIPK2, SEC24C,
PHF12, SCN8A, TTC28, GRIA3, AGMAT, MRPS25, AKAP12, SNX9, XBP1, CRTAM, SATB2, BRIP1, SIK1, ABHD13, EEF1A1, SPIN1, HIPK1, BMP3, BACH2, ANO4, OLFM1, GAS1, CDC42BPA, SEMA7A, ST3GAL2,
SRGAP1, NAA15, HAS3, SLITRK4, USP32, RBM33, GRIK2, CAMK4, CRACDL, SAMD4A, EPHA8, PDE3B, TPM3, RASSF8, NTN1, DOK4, NOMO2, TM9SF3, NOMO3, CCNYL1, PPARA, APPBP2, HMGCR, VCAN, SHANK2,
PIM3, PTGFRN, RMND5A, USP6, DPY19L1, HNRNPA2B1, RIMBP2, KCNK15, AFF3, CCNY, TCF4, ST18, ANK3, CDR2L, KPNA4, EBF1, CSNK1D, HYCC2, ANKRD28, MORF4L2, RERG, CDK8, ZC3H12C, ATP1B1, UBAP2L,
MORF4L1, SNRK, CDH6, TANC2, AHCYL1, NSF, TBC1D15, CS, CALML4, CACNA1C, FAM78A, ENC1, RECK, SMAD7, BTBD3, PAPOLG, BTBD2, BCL11A, C10orf53, GPR135, ADO, FGF14, NPC1, SH2B3, UNK,
ETS1, RBPMS2, TMED5, ADGRB3, PFN2, ESRRG, METRNL, EPHA4, HOXC13, ENKUR, DDX5, CHN2, STRBP, TFCP2L1, ATXN7L1, PPP1R9A, CREB5, ANKRD13A, CNTN4, NFYC, KIF1B, PRKAA1, LRRC4, PDGFRA, TSPAN9,
ANO8, LUC7L3, SEMA3A, RGMA, S1PR1, SEC63, CDK19, SLC24A4, TBC1D12, NCOA7, MTHFD2, ABR, SREBF1, HMGN1, HSPA8, PCDH10, ZFP36L1, IQSEC2, MACROD2, LIMCH1, SREK1, TMEM9B, PCNX1, FAM120A, REXO2,
DESI1, DCUN1D5, ABRA, ERI1, ZFPM2, GPR88, FBXO34, VCL, LHX6, SYT11, ROBO2, TWIST1, PNMA2, MRPL49, RAC1, TRAF3, IMPA2, MAPRE1, DACH1, PJA2, NDN, NFE2L3, ALX4, IRS2, PITPNB,
SEL1L3, PIK3R3, N4BP2, SHISA5, PPP4R4, TBX15, SMARCA5, PPT1, LAMC1, NPAT, EIF2S2, MSRB3, ABCB5, CEP350, AXL, GABRA4, HNRNPA3, CALN1, MTF1, ADRA2A, SPP1, ARK2N, NIBAN1, HS3ST4, HOXC10,
GABRB2, DKK1, PLD5, MAP4K4, PDPK1, PANK3, SALL1, SYDE2, EPC2, MBOAT2, CDK16, PRICKLE2, NUFIP2, TFDP2, FST, NFYB, DAB2IP, MRTFB, ARK2C, STAC, ADD1, NAALADL2, MINAR1, TRAM2, GRHL2,
STYX, ROCK1, ZNF385B, MAP3K3, TMEM200B, ERBIN, FBXL16, ADAMTS3, CTNNA1, YTHDF3, DUSP6, CEND1, FGF12, PLEKHA8, ARHGAP29, CPEB2, PIP4K2C, ELL2, BAGE2, BAGE3, DST, LINC03042, SIM2, NEUROG2, STRN,
SMAD2, EPHA5, OSBPL6, ZBTB46, UBR5, TRIM6, GSK3B, ALKBH1, RNF180, RORA, REEP1, SGIP1, TMEM86A, RLIM, ETS2, CASC3, LY75, HUNK, NCOA3, RND2, ISOC2, CCDC85A, LINGO1, SIX4, EPB41L1,
TSHZ2, BAGE5, EDNRB, TMEM260, BAGE4, MBD6, NCOA1, DDX3X, NRIP1, CAMK2G, SH3KBP1, XIAP, PHACTR2, SDC3, DCAF8, ANKRD52, STS, DCP1A, FRS2, CNNM1, ERC1, ZFHX4, NAP1L4, SLC35E1, FOXN3,
RIC1, MDM4, GDNF, OXSR1, ATP8A1, GPCPD1, DENND5B, BRWD3, NOVA1, RFX7, SGCD, KMT2D, LDLRAD4, PCDH7, CREBRF, C2orf69, SRSF3, GIGYF1, RUNX1T1, AGPS, TRPS1, CSRNP3, SHISA7, TGFBR1, DLGAP2,
TNRC6C, LRATD1, GALNT10, NFIA, CELF2, SNTB2, SPPL3, NFIX, GRIN3A, PDE4D, ZDHHC3, CADM2, PURB, RRP15, CDHR3, PACSIN1, QKI, LARP4B, CCND1, NIPA1, CACNA1E, BCL11B, SMG1, CCBE1, UBN2,
ZNF516, MTDH, DCLK1, DUSP19, TULP4, SBNO1, PAG1, ALPK3, PRTG, ZDHHC9, CREBZF, ONECUT2, LIN28A, SKI

Gene list: hsa-miR-33b
microRNA 33b. microRNAs (miRNAs) are short (20-24 nt) non-coding RNAs that are involved in post-transcriptional regulation of gene expression in multicellular organisms by affecting both the stability and translation of mRNAs. miRNAs are transcribed by RNA polymerase II as part of capped and polyadenylated primary transcripts (pri-miRNAs) that can be either protein-coding or non-coding. The primary transcript is cleaved by the Drosha ribonuclease III enzyme to produce an approximately 70-nt stem-loop precursor miRNA (pre-miRNA), which is further cleaved by the cytoplasmic Dicer ribonuclease to generate the mature miRNA and antisense miRNA star (miRNA*) products. The mature miRNA is incorporated into a RNA-induced silencing complex (RISC), which recognizes target mRNAs through imperfect base pairing with the miRNA and most commonly results in translational inhibition or destabilization of the target mRNA. The RefSeq represents the predicted microRNA stem-loop. [provided by RefSeq, Sep 2009] (NCBI Entrez Gene Database, 693120)
Link: http://www.targetscan.org/cgi-bin/targetscan/vert_70/targetscan.cgi?mirg=hsa-miR-33b
